Relations of Homo sapiens UNC13A in curated interaction databases, through Pathway Commons

UNC13A interacts with BSN (BioGRID) [PMID 14734538]; DIRAS1 (BioGRID) [PMID 33961781]; DNPEP (IntAct) [PMID 17353931]; EPB41L3 (IntAct/BioGRID) [PMID 12421765]; ERC2 (BioGRID) [PMID 14734538]; FMR1 (IntAct) [PMID 31413325]; MOV10 (BioGRID) [PMID 22658674]; PRC1 (BioGRID) [PMID 31586073]; SHMT2 (BioGRID) [PMID 22658674]; UBXN10 (BioGRID) [PMID 26389662].